# proteasome

Organism: Homo sapiens
Source: Harmonizome dataset GeneRIF Biological Term Annotations
Set type: biological term
Association: gene-biological term associations from literature-supported statements describing functions of genes
Measurement: association by literature curation

A large multisubunit complex which catalyzes protein degradation, found in eukaryotes, archaea and some bacteria. In eukaryotes, this complex consists of the barrel shaped proteasome core complex and one or two associated proteins or complexes that act in regulating entry into or exit from the core. (Gene Ontology, GO_0000502)

Genes (424):
ABCB1, ABL1, ABL2, ADAM17, ADRM1, AHR, AKR1C1, AKR1C3, AKT1, AKT1S1, AMD1, ANKRD1, APOB, APOBEC3F, APOBEC3G, APP, APPL1, AQP4, AR, ARFIP2, ARL6, ATF4, ATG5, ATG7, ATXN1,
ATXN3, AURKA, AURKAIP1, AVP, AXIN1, BABAM1, BAG1, BAG3, BAP1, BARD1, BAX, BBC3, BCAP31, BCL2L1, BCL2L11, BCL3, BECN1, BIRC5, BRCA1, CAMK2A, CAPN1, CASP3, CASP6, CASP7, CASP8,
CBL, CBLB, CCNA2, CCND3, CD4, CD83, CD8A, CDH1, CDK5, CDKN1A, CDKN1B, CDX2, CEBPB, CEBPD, CEBPG, CIP2A, CLU, COIL, COL1A1, COPS5, COPS8, CRBN, CREBZF, CRYAB, CSF2,
CSNK1D, CSNK2A1, CSNK2B, CSRP2, CTLA4, CTNNB1, CTSB, CUL3, CUL4A, CUL4B, CX3CL1, CXCL8, CYP2E1, CYREN, CYTIP, DAO, DAOA, DAXX, DCAF6, DDIT3, DDIT4, DIABLO, DLC1, DNAJB2, DNAJB6,
DOK1, DUSP1, DYSF, E2F1, ECPAS, EGFR, EGR1, EIF2A, EIF3A, EIF3E, EIF4G1, ELK1, EMD, EP300, ESR1, ESRRA, F13A1, FANCM, FASLG, FBXO2, FBXO25, FBXW7, FEM1B, FGF5, FGFR2,
FKBP8, FLT3, FOS, FOXM1, FOXO1, FOXP3, FSHR, G6PC2, GAB1, GABARAPL1, GAPDH, GATA3, GHR, GHRL, GJA1, GLI1, GLI3, GLRA1, GNA15, GNAQ, GPS1, GPX1, GPX3, GRK2, GSK3A,
GSK3B, GSPT1, HAMP, HAX1, HDAC6, HERPUD1, HGF, HHEX, HIF1A, HLA-B, HMBS, HMOX1, HSP90AA1, HSPA1A, HSPA6, HSPB1, HSPB2, HTATSF1, HTRA2, HTT, ID1, IDE, IFNG, IGF1R, IKBKB,
IL10, IL1B, IL24, IL6, ING1, IRAK1, IRF1, IRF3, IRS1, IRS2, ITCH, JAK2, JKAMP, JUNB, KBTBD13, KCNH2, KEAP1, KISS1R, KIT, LDLR, LMNA, LSP1, MAGEA3, MAP1LC3A, MAP2,
MAPK1, MAPK14, MAPK3, MAPT, MBP, MCL1, MDM2, MEN1, MET, MIR125B1, MIR125B2, MIR199A1, MLANA, MMP1, MORF4, MPL, MSI1, MYBPC3, MYO18B, NAA10, NBN, NEDD8, NEWENTRY, NFE2L1, NFE2L2,
NFKB1, NFKB2, NFKBIA, NFYA, NOD1, NPLOC4, NPPC, NQO1, NR3C1, NR3C2, NT5C3A, NTRK1, NUB1, OAZ1, OGT, PAAF1, PARP1, PDX1, PEBP1, PHOX2B, PIH1D1, PIK3CG, PIN1, PINK1, PKD1,
PMAIP1, PML, POLH, POMP, PPARA, PPARG, PPARGC1A, PPP3R1, PRKAA2, PRKAB1, PRKACA, PRKCA, PRKG1, PRKN, PRNP, PSEN1, PSMA1, PSMA3, PSMA4, PSMA5, PSMA6, PSMA7, PSMA8, PSMB1, PSMB10,
PSMB11, PSMB2, PSMB4, PSMB5, PSMB6, PSMB7, PSMB8, PSMB9, PSMC1, PSMC2, PSMC3, PSMC4, PSMC5, PSMC6, PSMD1, PSMD11, PSMD13, PSMD14, PSMD2, PSMD4, PSMD5, PSME1, PSME2, PSME3, PSME4,
PSMF1, PSMG1, PSMG2, PTAFR, PTEN, PTGS2, PTK2, PTPA, PTPN3, PTPN6, PTTG1, RAD23A, RAD23B, RAD51, RAD51C, RANBP2, RAPGEF2, RARA, RB1, RBCK1, RBL2, RBX1, RCHY1, RELA, RELB,
RHO, RNF2, RNF4, RNF5, RPL41, RPN2, SEM1, SERPINB2, SERPINB5, SERPINE1, SFTPA2, SFTPC, SGK3, SIAH1, SIAH2, SIRT1, SIRT2, SIRT3, SKP2, SLBP, SLC11A2, SLC18A2, SLC25A11, SLC39A13, SLC4A1,
SLC7A11, SMAD4, SMAD7, SMARCB1, SNAI1, SNAP25, SNCA, SNCAIP, SOCS1, SOD1, SP1, SPI1, SPRN, SPRY2, SQSTM1, STAP2, STAT1, STIM1, STUB1, SUMO1, SUPT6H, SYVN1, TAL1, TAP1, TAP2,
TARDBP, TGFB1, TGS1, THRB, TIMP1, TJP1, TLR4, TM4SF5, TMTC3, TNF, TNFRSF10B, TNFSF10, TOR1A, TP53, TPP2, TRAF2, TRAF6, TRDN, TRIM11, TRIM50, TXNL1, TYR, TYRP1, UBB, UBC,
UBD, UBE2C, UBE2E1, UBE3C, UBLCP1, UBQLN1, UBQLN4, UCHL1, UFD1, ULBP1, USE1, USP14, USP19, USP25, USP4, USP5, VAPB, VCP, VHL, XBP1, XIAP, XRCC5, YY1, ZNF175
